GO term: positive regulation of cytotoxic T cell differentiation
Species: Sus scrofa
Database: Gene Ontology annotations
Description: Any process that activates or increases the frequency, rate or extent of cytotoxic T cell differentiation.
Identifier: GO:0045585
Synonyms: positive regulation of cytotoxic T lymphocyte differentiation; positive regulation of cytotoxic T-cell differentiation; positive regulation of cytotoxic T-lymphocyte differentiation; up regulation of cytotoxic T cell differentiation; up-regulation of cytotoxic T cell differentiation; upregulation of cytotoxic T cell differentiation
Parent terms: is a positive regulation of T cell differentiation; is a regulation of cytotoxic T cell differentiation
Regulates: positively regulates cytotoxic T cell differentiation
Aspect: biological process
Evidence codes: IBA biological aspect of ancestor; IEA electronic annotation

Genes annotated directly (2):
- SART1 (spliceosome associated factor 1, recruiter of U4/U6.U5 tri-snRNP): involved in, IEA
- TNFSF9 (TNF superfamily member 9): involved in, IBA
